GO term: beta-glucuronidase activity
Species: Canis lupus familiaris
Database: Gene Ontology annotations
Description: Catalysis of the reaction: a beta-D-glucuronoside + H2O = an alcohol + D-glucuronate.
Identifier: GO:0004566
Parent terms: is a glucuronidase activity
Aspect: molecular function
Evidence codes: IBA biological aspect of ancestor; IEA electronic annotation

Genes annotated directly (2):
- KL (klotho): enables, IEA
- GUSB (glucuronidase beta): enables, IEA; IBA
